ectopic bone formation
Mus musculus (genes given as human orthologs), Harmonizome dataset MPO Gene-Phenotype Associations

Formation of abnormal, extraskeletal bony tissue, i.e., the presence of bone in soft tissue where bone normally does not exist. (Human Phenotype Ontology, HP_0011986)

Link: http://www.informatics.jax.org/searches/Phat.cgi?id=MP:0009585
Set type: phenotype
Association: gene-phenotype associations from phenotyping studies of knockout mice
Measurement: association by various assays depending on phenotype

Genes (10):
- ACVR1 (activin A receptor type 1)
- ANXA1 (annexin A1)
- BMAL1 (basic helix-loop-helix ARNT like 1)
- BTG3 (BTG anti-proliferation factor 3)
- CNN1 (calponin 1)
- DLX5 (distal-less homeobox 5)
- GNAS (GNAS complex locus)
- LTBP3 (latent transforming growth factor beta binding protein 3)
- MAFB (MAF bZIP transcription factor B)
- PDGFRA (platelet derived growth factor receptor alpha)
